# autosomal dominant distal hereditary motor neuronopathy 2

Organism: Homo sapiens
Source: Rat Genome Database disease ontology annotations
Evidence codes: EXP inferred from experiment; IAGP association of genotype and phenotype; ISS sequence or structural similarity

An autosomal dominant distal hereditary motor neuronopathy that is characterized by onset of slowly progressive distal limb weakness and atrophy with onset between 15 to 25 years of age and that has material basis in heterozygous mutation in the gene encoding heat-shock 22-kD protein-8 (HSPB8) on chromosome 12q24.

Genes annotated directly (4):
- FBXO38 (F-box protein 38): IAGP from ClinVar PMID:16199547; IAGP from ClinVar PMID:17576681; IAGP from ClinVar PMID:24207122; 3 more
- HSPB1 (heat shock protein family B (small) member 1): IAGP from ClinVar PMID:18344398
- HSPB8 (heat shock protein family B (small) member 8): EXP from CTD; IAGP from ClinVar; IAGP from OMIM; 5 more
- MPZ (myelin protein zero): IAGP from ClinVar PMID:10071056

Identifier: DOID:0111206
Synonyms: autosomal dominant adult spinal muscular atrophy IIA; Charcot-Marie-Tooth disease, spinal, IIA; DHMN2A; distal hereditary motor neuronopathy type 2; distal hereditary motor neuronopathy type 2A; distal hereditary motor neuronopathy, type IIA
Parent terms: is a Charcot-Marie-Tooth disease type 2; is a autosomal dominant distal hereditary motor neuronopathy
